# Highly expressed in Corona radiata

Organism: Mus musculus
Source: miEAA, Cellular miRNAome Highly expressed mature

microRNAs (5):
mmu-let-7b-5p, mmu-let-7c-5p, mmu-let-7e-5p, mmu-let-7f-5p, mmu-miR-202-5p
